# SGK2 (serum/glucocorticoid regulated kinase 2)

Organism: Homo sapiens
Source: KEA3, prePPI library
Content: binding partners predicted by PrePPI

Interacting proteins (261):
ABL2, ACVR1C, AKT1, AKT2, AKT3, AMHR2, ANKS4B, APP, ASB10, ASPG, AURKA, AURKC, BMPR1B, BMPR2, BRSK1, BRSK2, BUB1, CAMK1, CAMK1D, CAMK2A, CAMK2B, CAMK2D, CAMK2G, CAMK4, CAMKK1,
CAMKK2, CAMKV, CASK, CCNB1, CCT3, CCT4, CCT5, CCT6A, CCT7, CCT8, CDC42BPG, CDK1, CDK13, CDK14, CDK15, CDK18, CDK8, CDKL2, CDKL3, CHEK2, CHRNA4, CHUK, CILK1, CIT, CLK2,
CLK4, CORO1C, CSNK1E, CSNK1G2, DAPK1, DAPK2, DAPK3, DCLK3, DDR1, DDR2, DDX5, DMPK, DUOX1, DUOX2, DYRK1A, DYRK1B, DYRK4, EGFR, EIF2AK4, EPHA10, EPHA3, ERBB3, ERBB4, ERN2, FGFR2,
FGFR3, FGFR4, FKBP5, FRK, GLRX2, GNAO1, GPD1, GRK1, GRK2, GRK4, GRK5, GRK6, GSK3A, GSK3B, GUCY2C, HDAC6, HIPK2, HIPK4, HNF1A, HSP90AA1, HSP90AB1, HUNK, IL3RA, ILF3, IRAK1,
IRAK4, JAK2, JAK3, KALRN, KSR1, KSR2, LIMK1, LIMK2, LMTK1, LRRK2, LTK, MAK, MAP2K1, MAP2K3, MAP2K5, MAP2K7, MAP3K10, MAP3K11, MAP3K13, MAP3K14, MAP3K15, MAP3K2, MAP3K20, MAP3K21, MAP3K4,
MAP3K5, MAP3K7, MAP3K8, MAP3K9, MAP4K3, MAP4K5, MAPK15, MAPK4, MAPK7, MAPKAPK5, MARK2, MAST1, MAST2, MAST3, MATK, MINK1, MOK, MOS, MTOR, MYLK, MYLK2, MYLK4, MYO3A, MYO3B, NEDD4,
NEDD4L, NEK10, NEK11, NEK3, NEK4, NEK6, NEK8, NEK9, NLK, NPR1, NRBP1, NRK, NUAK2, OBSCN, OXSR1, PAK1, PAK2, PAK3, PDGFRA, PDPK1, PDPK2P, PHKG1, PHKG2, PHLDA3, PIM3,
PKMYT1, PKN1, PKN3, PLK2, PLK3, PLK5, PPP3R1, PPP3R2, PRKAA1, PRKAB1, PRKACA, PRKACB, PRKACG, PRKAG1, PRKAR1B, PRKAR2A, PRKAR2B, PRKCA, PRKCB, PRKCD, PRKCE, PRKCG, PRKCQ, PRKCZ, PRKD2,
PRKX, PSKH1, PSKH2, PTK2B, PTK6, RET, RIPK3, ROCK1, ROCK2, ROR1, RPS6KA2, RPS6KA3, RPS6KA4, RPS6KA5, RPS6KA6, RPS6KB2, RPS6KC1, RPS6KL1, RYK, SBK2, SGK2, SGK3, SIK1, SIK2, SIK3,
SLK, SNRK, SPEG, SRMS, STK11, STK17B, STK25, STK32A, STK32B, STK32C, STK36, STK38, STK38L, STKLD1, TBCK, TCP1, TEX14, TGFBR1, TLK1, TLK2, TNNI3K, TRIB1, TRIB2, TRIO, TRPA1,
TSSK1B, TSSK3, TSSK4, TTBK1, TTBK2, ULK4, USH1G, VRK3, WNK2, WNK3, YWHAE
